Organism: Homo sapiens
Source: Gene Ontology annotations
Aspect: molecular function
Evidence codes: IBA biological aspect of ancestor; IEA electronic annotation; IPI physical interaction

Genes annotated directly (3):
- CLIC6 (CLIC family member 6): enables, IBA
- GNAI1 (G protein subunit alpha i1): enables, IPI with DRD2 PMID:33571431
- PPP1R9B (protein phosphatase 1 regulatory subunit 9B): enables, IEA

GO term: D2 dopamine receptor binding
Binding to a D2 dopamine receptor.
Identifier: GO:0031749
Parent terms: is a dopamine receptor binding
